Organism: Homo sapiens
Source: Harmonizome dataset InterPro Predicted Protein Domain Annotations
Set type: protein domain
Association: protein-protein domain associations by sequence similarity to domain signatures
Measurement: association by computational motif search

Genes (670):
SP6, ZNF37A, ZNF341, ZNF510, ZNF773, ZNF735, ZKSCAN7, ZNF468, ZNF367, KLF5, SCRT1, ZNF550, ZNF146, ZSCAN5B, ZBTB17, ZNF506, ZNF229, ZNF155, ZNF76, ZNF226, ZNF189, PRDM16, ZNF112, ZNF778, ZNF691,
GLI3, ZNF623, ZNF675, ZNF41, JAZF1, ZBTB8A, ZKSCAN4, ZNF514, ZNF407, ZNF670, ZNF233, ZNF800, ZBTB14, CTCFL, ZNF140, ZNF141, ZNF432, ZNF83, ZNF660, PRDM4, MZF1, ZFP1, ZNF585B, ZNF296, ZNF507,
RBAK, ZNF681, ZNF772, ZFP92, ZNF814, ZNF805, ZNF780B, ZFP3, ZNF556, ZNF8, ZNF718, ZNF705A, ZNF284, ZNF831, ZNF696, ZNF775, ZNF334, ZNF350, ZNF785, ZNF160, ZNF625, ZNF480, ZNF688, ZBTB4, ZNF287,
ZBTB42, ZBTB45, ZNF530, ZNF627, OSR2, BCL6B, ZNF180, ZNF91, REST, ZNF708, ZNF845, ZNF594, ZNF616, ZNF701, ZNF398, ZNF496, ZNF239, ZNF676, ZNF799, ZNF136, ZXDC, KLF8, ZNF211, ZNF248, ZNF493,
ZNF524, ZNF679, ZNF865, ZNF425, ZNF711, ZNF215, ZNF776, ZNF202, ZNF705D, ZNF223, GTF3A, ZNF672, ZNF319, ZNF331, ZNF470, ZNF2, ZNF438, ZNF528, ZNF569, ZNF74, ZNF812P, ZNF286A, ZBTB12, ZNF444, ZNF71,
ZNF580, ZNF329, ZNF552, ZSCAN31, ZSCAN23, ZFPM1, ZNF16, RAG1, ZNF641, ZNF581, ZNF611, ZNF684, ZNF557, ZNF780A, ZNF132, PRDM5, ZNF774, KLF2, ZIM2, ZBTB49, ZFAT, ZNF134, ZNF699, ZNF415, ZNF14,
SP1, ZNF576, ZNF394, ZNF728, ZNF843, ZNF669, ZNF653, ZNF320, ZNF667, ZNF418, ZNF236, SNAI1, ZIK1, ZSCAN10, KLF6, ZNF419, ZEB1, ZNF197, ZNF266, ZKSCAN3, ATF2, ZBTB24, ZNF490, OVOL2, ZNF34,
ZNF184, KLF9, ZNF440, ZNF285, ZNF165, ZNF362, ZNF33B, ZNF81, ZEB2, ZIC3, ZNF219, ZNF32, ZNF668, ZFHX2, FEZF1, ZNF230, ZNF789, ZNF292, ZNF500, ZNF547, ZNF316, ZNF695, PATZ1, ZFP69B, ZBTB26,
ZNF875, INSM1, ZNF784, ZNF587B, ZSCAN2, CTCF, ZNF416, ZNF100, ZBTB9, ZBTB39, ZNF69, IKZF5, SALL3, ZNF142, ZSCAN25, MECOM, ZNF254, ZFP57, ZFP69, ZNF689, ZNF827, KLF1, SP4, GFI1B, ZNF214,
ZNF648, ZNF133, ZNF317, ZNF274, ZNF852, ZNF883, ZNF3, PRDM10, SP3, ZNF22, ZNF709, ZBTB5, ZNF273, ZNF585A, ZNF786, ZNF536, ZNF486, ZNF268, CREB5, ZNF396, ZSCAN30, ZNF251, ZFX, ZNF195, ZNF558,
ZNF354B, GLI4, EGR4, VEZF1, ZSCAN21, YY2, ZNF575, ZNF736, ZSCAN29, IKZF1, IKZF3, ZBTB1, ZNF426, ZNF391, ZNF221, ZFP37, SP2, ZBTB21, ZNF107, ZNF610, ZNF18, ZNF443, ZNF267, ZBTB32, ZNF232,
HIC1, ZNF677, GLIS3, ZNF19, ZBTB33, ZNF829, OVOL1, ZNF714, MYNN, SCRT2, KLF10, ZNF404, ZSCAN9, ZNF561, ZNF354A, ZSCAN18, ZIC5, ZNF182, ZNF614, ZNF358, ZNF574, ZNF420, ZNF12, ZBTB2, ZNF217,
ZNF439, ZFPM2, ZNF101, ZFP14, ZNF639, ZNF816, ZNF606, ZNF114, ZNF700, IKZF4, ZNF793, ZNF347, EGR2, ZNF781, ZNF99, ZBTB20, ZNF589, ZNF517, ZNF44, ZNF682, ZNF559, ZBTB11, ZNF513, ZNF84, SALL1,
ZNF764, ZNF628, ZNF584, ZSCAN4, ZNF879, GFI1, ZNF766, ZNF721, ZNF559-ZNF177, ZNF860, ZNF282, ZFP82, FEZF2, ZNF713, ZNF740, ZNF560, ZNF813, ZNF526, ZNF674, ZNF671, ZNF615, ZBTB34, ZNF484, ZNF77, SP7,
ZNF626, ZNF7, ZSCAN32, ZNF549, KLF4, ZNF564, ZNF551, ZNF563, ZNF613, ZNF213, ZSCAN20, ZNF492, REPIN1, ZNF256, PRDM12, ZNF664, ZBTB18, ZNF703, ZNF570, ZNF541, OSR1, ZNF366, PLAGL2, ZFP90, ZNF324,
ZNF205, ZNF337, PRDM13, ZBTB40, ZNF579, ZNF791, ZNF253, KLF13, ZNF749, ZSCAN5A, HIVEP2, MTF1, SNAI3, ZNF649, ZBTB8B, ZNF26, ZNF710, FIZ1, KLF17, ZNF532, ZNF620, ZNF768, ZNF98, ZNF286B, PRDM14,
ZNF546, ZNF880, ZBTB25, ZNF823, GLIS2, ZNF138, ZNF181, ZNF174, KLF11, ZBTB22, ZNF75D, ZNF516, ZNF680, ZNF732, ZNF655, ZNF548, ZBTB43, ZNF607, ZNF471, AEBP2, ZNF250, GLI1, ZNF25, ZNF90, ZNF263,
ZNF850, ZSCAN16, ZNF683, ZNF235, ZNF70, KLF3, ZNF543, ZNF771, ZKSCAN2, ZBTB47, ZNF467, CHAMP1, ZNF821, ZNF335, ZNF92, ZBTB46, ZNF770, ZNF227, SP9, ZNF157, ZXDB, ZNF35, ZNF652, ZNF491, ZNF304,
ZKSCAN5, FOXP3, ZNF441, ZNF283, ZBTB41, PRDM6, ZNF534, ZNF555, ZSCAN1, ZNF384, ZNF572, ZKSCAN1, ZNF75A, ZNF837, ZNF521, ZNF707, ZNF48, ZBTB37, ZNF449, ZNF20, ZNF345, ZFP30, ZNF600, SALL2, ZNF473,
ZIC2, ZNF234, ZNF503, ZNF460, PRDM1, KLF15, ZNF646, PLAGL1, ZNF792, ZBTB7B, ZNF692, ZNF354C, ZNF554, ZFP62, ZNF208, ZNF578, ZNF853, SP5, ZNF726, ZNF397, ZNF790, ZNF716, HIVEP3, ZNF497, ZFHX4,
ZBTB3, ZNF765, ZNF169, ZNF519, ZNF835, ZNF300, ZNF333, ZNF566, ZNF281, ZIC1, BCL11B, EGR1, ZNF154, ZNF33A, ZNF568, ZIM3, ZNF23, ZNF562, PLAG1, ZNF836, ZNF382, ZNF264, EGR3, ZNF630, ZNF45,
ZNF511, SNAI2, ZNF436, ZNF529, ZNF383, ZNF302, ZNF483, ZNF17, ZNF225, ZBTB35, KLF12, IKZF2, ZNF540, ZBTB44, ZNF544, ZNF30, ZNF117, ZNF485, ZBTB6, ZFP41, ZNF624, PEG3, ZNF597, GLIS1, ZNF257,
ZNF571, ZNF275, RLF, ZBTB7A, ZNF431, ZNF423, ZNF527, ZNF729, ZNF222, ZNF10, ZNF761, ZNF124, KLF7, WT1, ZNF605, ZNF582, ZNF573, ZNF644, ZNF410, ZNF121, SP8, ZNF746, ZNF24, ZNF577, HINFP,
PRDM15, GLI2, ZFY, ZNF454, ZNF619, ZNF224, ZNF276, ZNF433, ZFHX3, ZNF175, ZNF408, ZNF446, ZNF322, ZFP2, ZNF587, BCL6, ZNF143, ZNF135, PRDM2, BCL11A, ZNF665, ZSCAN22, ZFP64, ZBTB7C, ZNF85,
ZNF705G, ZNF461, ZNF200, ZNF777, ZFP42, ZNF212, ZNF662, ZNF782, ZNF841, PRDM9, ZNF324B, ZNF727, ZNF567, KLF16, ZNF808, SALL4, ZNF629, ZSCAN26, ZBTB10, ZNF844, ZNF79, ZNF787, ZNF260, ZNF737, ZXDA,
ZBTB16, ZBTB38, ATF7, ZNF430, ZFP91, ZNF586, ZNF417, ZNF80, ZNF891, ZNF442, YY1, E4F1, ZNF763, INSM2, ZBTB48, HIC2, ZNF583, ZNF501, ZNF429, ZNF565, ZKSCAN8, GZF1, ZNF621, ZNF93, RREB1,
ZNF343, ZFP28, ZNF28, ZNF148, MAZ, HIVEP1, ZNF445, ZNF479, ZNF596, ZNF730, ZNF846, ZNF311, ZNF697, ZNF502, ZNF599, ZIC4, ZNF878, ZNF57, ZNF43, ZNF658

Gene set: Zinc finger C2H2-type/integrase DNA-binding domain
Link: https://www.ebi.ac.uk/interpro/entry/IPR013087
